microRNA set: GO0004971 alpha amino 3 hydroxy 5 methyl 4 isoxazole propionate selective glutamate receptor activity
Species: Mus musculus
Database: miEAA, miRWalk GO mature

microRNAs (15):
mmu-miR-30e-5p, mmu-miR-324-3p, mmu-miR-9-5p, mmu-miR-340-5p, mmu-miR-149-5p, mmu-let-7b-5p, mmu-miR-758-3p, mmu-miR-7b-5p, mmu-miR-136-5p, mmu-miR-181a-5p, mmu-miR-425-5p, mmu-miR-223-3p, mmu-miR-24-3p, mmu-miR-26a-5p, mmu-miR-301b-3p
